# LINC02295

Organism: Homo sapiens
Source: Enrichr library lncHUB lncRNA Co-Expression
Set type: genes whose expression correlates most with the named gene across public RNA-seq samples
Resource: https://amp.pharm.mssm.edu/lnchub/

Genes (100):
ACAP1 ADA ADAMTS17 APBB1IP ARHGAP15 ARL5C ARPP21 ATP6AP1L BCL11B BHLHE23 C12orf42 C17orf67 CAMK4 CARMIL2 CBFA2T3 CCR9 CD1A CD1B CD1C CD1D CD1E CD2 CD247 CD3D CD3E
CD3G CD4 CD5 CD6 CD7 CD8A CD8B CD8B2 CDKN2D CEP128 CHMP7 CYP2U1 DEF6 DGKA DNTT E2F2 ELOVL4 EPHB6 FBXL12 FLT3LG GMFG GPSM3 GRAP2 H1-10 HMGB2
ITK LAT LCK LEF1 LTB MTRFR MZB1 NEIL3 NFATC3 OR10R2 OR10T2 PAFAH2 PITHD1 PITPNM2 PSMB11 PTCRA PTPN2 PTPRCAP PVRIG RAC2 RAG1 RAG2 RCSD1 RHOH RNASEH2B
SASH3 SATB1 SEPTIN1 SH2D1A SH3TC1 SIT1 SLA SLAMF1 SMPD3 STAG3 STMN1 TBATA TBC1D10C TCF7 TESPA1 TFDP2 THEMIS TMEM131L TMIGD2 TRAF3IP3 TRAT1 UBASH3A VAV1 ZAP70 ZNF101
